Organism: Homo sapiens
Source: Harmonizome dataset DisGeNET Gene-Phenotype Associations
Set type: phenotype
Association: gene-phenotype associations curated from genetic association studies
Measurement: genetic association by data aggregation from genome-wide association and other genetic association studies

Genes (942):
KDM5B NECAP1 CIC CASK ALG1 BRAF RERE TMEM106B CHD4 AIFM1 HNRNPH2 ALPL PGM3 MTFMT APC CSF1R ALG14 OGDH NAGA KDM1A SZT2 PRUNE1 SON PRMT7 DNM2
CTCF ARID1A CD96 GNB1 SPEG NKX2-1 SLC34A3 PIGL CRADD CSTB ACY1 GTPBP2 PDP1 PSAP MORC2 MARS2 KDM6B DMD GCDH XPA COX10 DEAF1 INPPL1 SET GLB1
CTNNA2 VPS33B DLD CWF19L1 SLC25A42 ACADS ASXL2 CLCNKA CPT1A TMEM67 RYR1 SLC35A3 GCSH EFEMP2 DNMT3A HNRNPU RPL10 ALG9 SARS1 GPX4 NSDHL ECHS1 TRMU DYNC1I2 EZR
POU3F3 EIF2B3 MTM1 IRF2BPL CFL2 VRK1 REPS1 SATB2 UFM1 EBF3 HADH CHAMP1 GFPT1 SLC12A6 ST3GAL5 KCNT2 DYNC2H1 ASXL3 QARS1 MITF ARSA KBTBD13 SLC22A5 GLE1 COL13A1
PGK1 HERC2 CC2D1A ATP7A NDUFS1 SFXN4 HOOK2 DOCK3 SBDS TRIM2 CYP24A1 FRRS1L EED PCBD1 TPP1 MLYCD GNAO1 NCAPG2 SLC25A46 PMM2 SMPD1 TSEN2 DOCK6 POMGNT2 TBC1D24
GAA MRPS2 EZH2 NDUFAF2 ITPR1 ST3GAL3 MICOS13 CRBN UBTF CLIP1 ARV1 HADHB BLTP1 ELAC2 PNPLA2 EDC3 ARMC9 SCO2 AGK CDKL5 RET MMADHC ADCY6 RHOBTB2 NDUFB8
PIGH IGF2 MAN1B1 RPS6KA3 PIGO NFASC SMS SYNE1 MED25 PIGS TSEN15 CDC42 TWNK FGFRL1 GDI1 PLOD1 BRPF1 SLC25A4 PNPLA8 PHF6 SLC39A8 ATCAY CEP41 CAMK2A KCNT1
DCHS1 WASHC5 ZC3H14 LGI4 RRM2B SNRPN CTNNB1 METTL23 B4GALT7 VLDLR ATRX IARS1 ATP6V0A2 ASCC1 RSRC1 AIMP1 SLC5A7 SLC35C1 EXOSC9 FKRP OTUD6B DLG3 DDR2 PIGG ATXN2
FDX2 FBXO11 COX20 OSTM1 GPAA1 KMT2E NPHP1 MPZ DPYD DNA2 PHIP KCNK9 ATXN10 PEX19 TECPR2 ATPAF2 PEX12 KIF22 TNIK NDUFA12 NDUFB9 BCS1L INPP5K PUM1 POGZ
PPT1 VARS2 TRAK1 CUL4B CHD1 PRF1 GLUL DHX30 ARX CLCN4 SLC25A20 PLP1 LARS1 MMAA DDX11 RBM10 NEK1 COQ8A LYRM7 KIF5A ERCC6 MCCC1 ADK ANK3 MKRN3
RNF125 IGHMBP2 LIFR GRIN2B ATRIP LMBRD1 CHD3 TAF1 SERPINH1 SPART DPM2 CPLANE1 TMEM165 SC5D TCTN2 CPLX1 GJB2 CDK10 BOLA3 NACC1 COLGALT1 ATIC CANT1 CREBBP POMT2
ARFGEF2 GABRB2 ASH1L POMT1 BUB1B CYP27A1 PPP2R1A BSND NALCN PRKCG CHD7 KCNC3 MTR COL6A1 GLDC DPAGT1 GATAD2B NAXE TXN2 ZBTB18 EHMT1 SDHAF1 NDUFS3 KMT2D POMGNT1
ALDH7A1 POU1F1 MDH2 MYPN DDOST PTDSS1 ALG2 DMPK NDUFV1 SLC13A5 PTEN SPRED1 FOXRED1 MAP3K20 KCNK4 HERC1 SDHA CHRND AUTS2 CTU2 MTMR14 IQSEC2 KCNB1 LNPK PRPS1
PEX16 GABRB1 ATP5F1A ARHGEF2 ATN1 DBT HCN1 TIMMDC1 SCN3A CHMP1A MED23 COQ7 BRWD3 VPS13B HEXA MYMK B4GALT1 PDE6D MLXIPL KMT2A NRAS TRAPPC11 TOR1A SLC25A24 NRXN1
ALAD B9D1 PIGP MGAT2 KCNQ1 OFD1 EIF2B2 SNX14 PIGV IARS2 MVK RAI1 ABCC8 SLC7A7 SLC9A7 GABRB3 COL1A2 MPP4 NDUFAF6 ALG13 SHANK3 ARL13B GPC3 FLCN CNTNAP2
NANS UBR1 PGAP3 IFT81 STRA6 SLC45A1 COLQ SFTPC EGR2 POLR3A SRP54 AARS1 GRIN1 CYP2R1 NUS1 RFT1 EMC1 TIMM50 SYN3 PRDX1 MCM3AP SIN3A SIL1 TBCE RARS2
MBOAT7 AHDC1 C2CD3 H3-3A WAC GALE PDHA1 EEF1A2 DAG1 MRE11 KCNQ2 KLHL41 ATXN1 BCKDHA FARS2 TBR1 ALDH5A1 FLVCR1 GPT2 COX6B1 MMACHC BCOR TP53RK NARS2 HTRA2
SMG9 LAMB2 GMPPB PRX MYO18B GTF2E2 TRRAP POLG MAGEL2 CYP27B1 SURF1 COL6A3 P4HTM NDUFB3 MEF2C DHDDS NEU1 PLA2G6 PEX1 AP2M1 ZNHIT3 CBL SUOX PIGT MYF6
DNM1 PAX8 FAR1 YWHAG KDM6A GTPBP3 LAMA2 TUSC3 VAMP2 SLC17A5 KIAA0586 TPK1 SUCLA2 CAMK2G TRAF7 FBXL4 SOX11 CCDC78 QRICH1 PACS1 FBP1 DHFR TSHB PIGB PGAP2
HPRT1 OPHN1 FCSK RAB3GAP1 SCN8A AGTPBP1 PEX13 CASR TCTN3 FERRY3 TMEM237 USP18 KCNQ5 IRAK1BP1 ACADSB UQCC3 TK2 MTOR DNM1L NDUFAF4 ATAD3A EIF2B4 COG6 HEATR4 EIF2B1
DIMT1 PPP2R5D STAG2 DNAJC12 SMARCD1 HIVEP2 NPC1 SMARCB1 PPM1D STT3A C12orf57 NDST1 IFIH1 SNIP1 SCN2A PUF60 ACADM CCDC47 DHTKD1 MCCC2 TUBB2A PMPCA CEP104 LONP1 KIDINS220
PRKD1 D2HGDH SLC6A8 GRIK2 ACTB LMAN2L ARHGAP31 MOGS VIPAS39 RNF13 TLK2 LAGE3 ADAT3 LINS1 PC PIEZO2 KPTN EDN1 AMER1 ACOT1 KCNMA1 POLG2 SLC1A3 RNASEH2C UBA5
RORA ISCA2 ADSL SLC19A3 FASTKD2 CNTNAP1 SLC18A2 CAD STRADA TRPS1 CTBP1 MTO1 PRSS12 HDAC8 SIX6 FMN2 BPTF SLC13A3 SNX27 ACAT2 TMEM107 LAMA1 CCDC22 GRID2 NPAP1
CSNK2A1 COA8 NFIA HLCS CEP120 KANSL1 HNRNPK NDUFA6 COG4 NONO GAN INPP5E GABRG2 TCF4 SYNJ1 ZIC1 KIF1A TDP2 GTF2H5 COX8A GNPAT SERAC1 PBX1 HADHA ALG8
NGLY1 TELO2 RAC1 LAMB1 NDUFA13 C19orf12 SMN1 KCNQ3 EXT2 NAA10 STXBP1 PMP22 SCN1A HUWE1 COG1 BMPR1A ASPNAT WNK1 PEX2 KIF7 BMPER PHKB TRMT5 RNF113A PPP3CA
CDK13 DYRK1A ADNP DPF2 ALDH18A1 SRD5A3 TRAPPC6B SCO1 AGA PHKG2 KAT6B HNMT RETREG1 LMNA TMEM216 EXOSC3 B3GALNT2 ALDH6A1 COQ9 EP300 GRM1 FAT4 RPGRIP1L VARS1 STAG1
PNPT1 AGO1 KIFBP SLC1A4 NPC2 GNAI3 MRAS WASHC4 HIBCH LARGE1 DGUOK PNKP AP3D1 AP1S1 SMN2 USP9X SELENON SPTAN1 ACAD9 PAK1 LETM1 ATP6V1A PIGC ETHE1 RMND1
PRODH GNE ZBTB20 ELN DCC FIG4 SLC18A3 COL2A1 ZEB2 EIF2B5 MAPK8IP3 LRP5 CRPPA TRAPPC9 UBE3B PEX3 THOC2 AP1S2 PPP2CA SPECC1L EIF2S3 COG7 LMOD3 TRIP12 ACTA1
ERCC3 SIX3 ATP6V1E1 ACACA MEFV EFNB1 EBP NKX6-2 SDHD LIAS EPG5 SLC25A15 HSPD1 MECP2 MPC1 LRPPRC DDX6 PEX14 SUFU MAMLD1 PDHB NDUFS8 CLP1 SETD2 MANBA
SYNGAP1 PEX5 CEP290 PIK3CA ACADL KCNJ10 TCF20 CSPP1 B3GALT6 WWOX NUP133 PHACTR1 SMARCC2 LZTR1 PET100 SLC1A2 ACADVL SDHB SLC2A10 STT3B ADAM22 CPT2 CNKSR2 FLAD1 PEX10
TNFRSF11A PTRH2 MKS1 SLC35A2 CNOT1 TPM2 CLCNKB NDUFS4 ARID1B WDR26 PPP1CB ZSWIM6 SLC35A1 NDUFA10 FAM149B1 KIF2A ALG12 LTBP4 CRAT ZC4H2 MPDU1 TACO1 GNB5 DCPS MMAB
TRIT1 MAN2B1 MAPRE2 RLIM HECW2 MAST1 FGF12 ACO2 PLEKHG2 TRPM3 SGPL1 PARS2 MACF1 COX14 COL12A1 AHI1 TTN FOXP1 COX15 ACP2 SCN1B TMEM186 MYO5A RAB11B PSMD12
PACS2 TRHR SARS2 MMUT STAMBP BTD ARL3 CD59 MFSD2A TOE1 TARS2 GLRX5 PLCB4 MPI VDR TBC1D23 MYH7 MAG RPS23 TPI1 SOX4 ARID2 TREX1 CYFIP2 ATP5F1D
DDX3X SKI PDE10A NFIX ACTL6B GRIN2D SOX5 ELP1 TGFB1 AFF3 MTRR ERCC2 SCN9A NDUFA11 FBXO31 ZNF148 MED13L PMPCB DHCR7 TUBA1A TRNT1 HACE1 MED12 AMT SLC33A1
UBE3A VMA22 NDN COL6A2 TSFM PRR12 GM2A CC2D2A POLR2A DNAJC21 UQCRQ SLC9A6 MCOLN1 VPS11 ABCD4 AP3B2 MPV17 FUT8 TRIP4 MSTO1 TH UNC80 SOX9 TPM3 TRMT10C
MIPEP GBE1 WARS2 CHRNE KIF14 DPM1 GABBR2 CLCN7 PREPL GPHN BCL11B HEPACAM NOTCH3 ABAT FKTN BIN1 NEB COL1A1 KCNH1 NUP214 NDUFAF5 HIKESHI CACNA1A PUS3 FOXG1
FH TMEM70 MTRFR EFL1 ASXL1 PNP CTSA OSGEP NSD2 NTRK2 FARSB PEX6 BCKDHB KCNA2 CHST14 TECR SMARCA4 SSR4 PGAP1 CDK8 HCFC1 PIGN CACNA1B SLC46A1 TANGO2
MRPS34 ATP1A3 NSUN2 PRNP NDUFV2 SLC52A2 KIAA0753 CLTC OTX2 NDUFS7 AFG2A MPLKIP HSD17B10 SOX2 MRPS22 CAMK2B GPC4

Gene list: Generalized Hypotonia
Generalized muscular hypotonia (abnormally low muscle tone). (Human Phenotype Ontology, HP_0001290)
Link: https://www.disgenet.org/browser/0/1/0/C1858120
